# ETHINYL ESTRADIOL

Organism: Homo sapiens
Source: DGIdb

Targets (19):
- ACTB (actin beta): NCI
- AMH (anti-Mullerian hormone): NCI
- AQP8 (aquaporin 8): NCI
- AR (androgen receptor): DTC
- CCNA2 (cyclin A2): NCI
- CYP1A2 (cytochrome P450 family 1 subfamily A member 2): DTC
- CYP2B6 (cytochrome P450 family 2 subfamily B member 6): PharmGKB
- CYP2C19 (cytochrome P450 family 2 subfamily C member 19): DTC, FDA
- CYP2C9 (cytochrome P450 family 2 subfamily C member 9): DTC
- CYP2D6 (cytochrome P450 family 2 subfamily D member 6 (gene/pseudogene)): DTC
- CYP3A5 (cytochrome P450 family 3 subfamily A member 5): PharmGKB
- ESR1 (estrogen receptor 1): agonist; ChEMBL, GuideToPharmacology, TEND, TTD, TdgClinicalTrial
- ESR2 (estrogen receptor 2): agonist; GuideToPharmacology
- GGT1 (gamma-glutamyltransferase 1): NCI
- NR1I3 (nuclear receptor subfamily 1 group I member 3): DTC
- NR3C1 (nuclear receptor subfamily 3 group C member 1): DTC
- PRL (prolactin): NCI
- SLC36A1 (solute carrier family 36 member 1): inhibitor; GuideToPharmacology
- UGT1A1 (UDP glucuronosyltransferase family 1 member A1): DTC
